SLC30A6 (Homo sapiens): relations recorded in curated interaction databases

SLC30A6 interacts with ACTB (BioGRID) [PMID 26186194]; ACTBL2 (IntAct/BioGRID) [PMID 26186194, 28514442, 33961781]; AMFR (BioGRID) [PMID 32614325]; ARF4 (BioGRID) [PMID 35844135]; ARL1 (BioGRID) [PMID 35844135]; ATG16L1 (BioGRID) [PMID 37689310]; AVPR2 (BioGRID) [PMID 33961781]; B3GALT5 (BioGRID) [PMID 33961781]; B3GAT1 (BioGRID) [PMID 34079125]; B3GNT3 (IntAct/BioGRID) [PMID 26186194, 28514442, 33961781]; BET1 (IntAct/BioGRID) [PMID 29568061]; BTNL9 (BioGRID) [PMID 33961781]; C12orf43 (IntAct/BioGRID) [PMID 26186194, 28514442]; C3orf52 (BioGRID) [PMID 33961781]; C5AR1 (BioGRID) [PMID 33961781]; CAV1 (BioGRID) [PMID 34079125]; CD79B (BioGRID) [PMID 33961781]; CHRNA9 (IntAct/BioGRID) [PMID 26186194, 28514442, 33961781]; CIAO1 (BioGRID) [PMID 37689310]; CSGALNACT2 (IntAct/BioGRID) [PMID 28514442, 33961781]; CXADR (BioGRID) [PMID 34079125]; DOK6 (IntAct/BioGRID) [PMID 32296183]; DTX2 (BioGRID) [PMID 35198878]; EBAG9 (BioGRID) [PMID 34079125]; ELOVL5 (BioGRID) [PMID 34079125].
SLC30A6 interacts with EMD (BioGRID) [PMID 34079125]; ERGIC1 (BioGRID) [PMID 34079125]; ERGIC2 (BioGRID) [PMID 34079125]; ESR1 (IntAct/BioGRID) [PMID 31527615]; ESR2 (BioGRID) [PMID 29509190]; FAM234A (BioGRID) [PMID 33961781]; FHIP2A (IntAct/BioGRID) [PMID 34882091]; FPR2 (IntAct/BioGRID) [PMID 28514442, 33961781]; FUT3 (IntAct/BioGRID) [PMID 28514442, 33961781]; GBF1 (BioGRID) [PMID 31519766]; GJA1 (BioGRID) [PMID 34079125]; GJD3 (BioGRID) [PMID 34079125]; GOLGA2 (BioGRID) [PMID 34079125]; GORASP1 (BioGRID) [PMID 34079125]; GORASP2 (BioGRID) [PMID 33961781, 35271311]; GPR17 (BioGRID) [PMID 33961781]; GPR182 (BioGRID) [PMID 33961781]; HDGFL3 (IntAct/BioGRID) [PMID 26186194, 28514442]; HSD17B11 (BioGRID) [PMID 34079125]; HSD3B7 (BioGRID) [PMID 34079125]; KCNA2 (BioGRID) [PMID 33961781]; KCNA5 (IntAct/BioGRID) [PMID 28514442, 33961781]; KCNE3 (BioGRID) [PMID 33961781]; KIR2DL4 (BioGRID) [PMID 33961781]; KRAS (IntAct/BioGRID) [PMID 30194290].
SLC30A6 interacts with LAMP1 (BioGRID) [PMID 34079125]; LAMP2 (BioGRID) [PMID 34079125]; LAMP3 (BioGRID) [PMID 34079125]; LAMTOR1 (BioGRID) [PMID 34079125]; LCK (BioGRID) [PMID 34079125]; METTL9 (BioGRID) [PMID 33961781]; MLKL (BioGRID) [PMID 36736316]; MYO18A (IntAct/BioGRID) [PMID 26186194, 28514442, 33961781]; NIPAL1 (BioGRID) [PMID 33961781]; NRAS (IntAct/BioGRID) [PMID 30194290]; NTSR1 (BioGRID) [PMID 33961781]; NUP155 (BioGRID) [PMID 34079125]; NUP35 (BioGRID) [PMID 32344865]; OCLN (BioGRID) [PMID 34079125]; OTULINL (BioGRID) [PMID 31056421]; P2RY2 (BioGRID) [PMID 33961781]; PIGH (BioGRID) [PMID 33961781]; PLEKHA4 (BioGRID) [PMID 31091453]; PMEL (IntAct/BioGRID) [PMID 28514442]; RAB11A (BioGRID) [PMID 34079125]; RAB1A (BioGRID) [PMID 35271311]; RAB1B (BioGRID) [PMID 35271311]; RAB2A (BioGRID) [PMID 34079125]; RAB3B (BioGRID) [PMID 34079125]; RAB4A (BioGRID) [PMID 34079125].
SLC30A6 interacts with RAB5C (BioGRID) [PMID 34079125]; RAB7A (BioGRID) [PMID 34432599]; RAB9A (BioGRID) [PMID 34079125]; RHOA (BioGRID) [PMID 31871319]; RIC3 (IntAct/BioGRID) [PMID 26186194, 28514442, 33961781]; RNF128 (BioGRID) [PMID 32614325]; SAR1A (BioGRID) [PMID 35844135]; SAR1B (BioGRID) [PMID 35844135]; SLC17A2 (BioGRID) [PMID 33961781]; SLC22A4 (BioGRID) [PMID 33961781]; SLC24A3 (BioGRID) [PMID 33961781]; SLC25A46 (BioGRID) [PMID 32877691]; SLC30A5 (IntAct/BioGRID) [PMID 19759014, 21402707, 25657003, 35271311]; SPECC1L (IntAct/BioGRID) [PMID 26186194, 28514442]; SPPL2B (IntAct/BioGRID) [PMID 28514442, 33961781]; ST8SIA3 (IntAct/BioGRID) [PMID 28514442]; STX6 (BioGRID) [PMID 34079125]; STX7 (BioGRID) [PMID 34079125]; SYVN1 (BioGRID) [PMID 32614325]; TCTN3 (IntAct/BioGRID) [PMID 26638075]; TGOLN2 (IntAct/BioGRID) [PMID 29568061]; TMED10 (BioGRID) [PMID 35271311]; TMED7 (BioGRID) [PMID 33961781]; TMEM17 (IntAct/BioGRID) [PMID 26638075]; TMEM216 (IntAct/BioGRID) [PMID 26638075].
SLC30A6 interacts with TMEM63C (BioGRID) [PMID 33961781]; TMPRSS3 (BioGRID) [PMID 33961781]; TMT1A (BioGRID) [PMID 34079125]; TPRA1 (IntAct/BioGRID) [PMID 28514442, 33961781]; ZFPL1 (BioGRID) [PMID 34079125].